Synaptic term: postsynaptic cytoskeleton organization
Species: Homo sapiens
Database: SynGO expert annotations, shown on human orthologs
Identifier: GO:0099188
Parent terms: under synapse organization
Child terms with annotated genes: postsynaptic actin cytoskeleton organization (22); postsynaptic spectrin-associated cytoskeleton organization (4)

Genes annotated directly (2):
- ENAH (ENAH actin regulator): (Cultured neurons, Antibody, Confocal) PMID 16376568
- KIF2C (kinesin family member 2C): (Cultured neurons, Intact tissue, Genetic transformation, RNAi / shRNA, Confocal, Whole-cell patch clamp, Electron Microscopy) PMID 35138249

Further genes annotated to more specific terms (26):
CPNE6, SH3GL2, FRMPD4, SIPA1L1, TENM1, FARP1, SRCIN1, NOS1AP, MYH10, ARF1, RAC3, ROCK2, DBNL, TENM3, ACTR3, ADGRB1, WASF2, PPP1R9A, TENM4, RAC1, TENM2, ABI2, EZR, ARHGEF7, WASL,
DBN1
